# mitochondrial DNA replication

Organism: Sus scrofa
Source: Gene Ontology annotations
Aspect: biological process
Evidence codes: IBA biological aspect of ancestor; IEA electronic annotation

The process in which new strands of DNA are synthesized in the mitochondrion.

Genes annotated directly (7):
- DNA2 (DNA replication helicase/nuclease 2): involved in, IEA
- MGME1 (mitochondrial genome maintenance exonuclease 1): involved in, IBA; IEA
- POLG (DNA polymerase gamma, catalytic subunit): involved in, IEA; IBA
- POLG2 (DNA polymerase gamma 2, accessory subunit): involved in, IBA; IEA
- RNASEH1 (ribonuclease H1): involved in, IBA
- RRM1 (ribonucleotide reductase catalytic subunit M1): involved in, IEA
- TWNK (twinkle mtDNA helicase): involved in, IBA; IEA

Identifier: GO:0006264
Synonyms: mtDNA replication; replication of mitochondrial DNA
Parent terms: is a DNA-templated DNA replication; is a mitochondrial DNA metabolic process
